# DG(22:1(13Z)/22:5(4Z,7Z,10Z,13Z,16Z)/0:0)

Organism: Homo sapiens
Source: Harmonizome dataset HMDB Metabolites of Enzymes
Set type: metabolite
Association: protein-metabolite associations by manual literature curation
Measurement: association by literature curation

Genes (120):
- AGK (acylglycerol kinase)
- AKAP13 (A-kinase anchoring protein 13)
- ARAF (A-Raf proto-oncogene, serine/threonine kinase)
- ARHGAP29 (Rho GTPase activating protein 29)
- ARHGAP45 (Rho GTPase activating protein 45)
- ARHGEF2 (Rho/Rac guanine nucleotide exchange factor 2)
- ARHGEF28 (Rho guanine nucleotide exchange factor 28)
- AWAT1 (acyl-CoA wax alcohol acyltransferase 1)
- AWAT2 (acyl-CoA wax alcohol acyltransferase 2)
- BRAF (B-Raf proto-oncogene, serine/threonine kinase)
- CDC42BPA (CDC42 binding protein kinase alpha)
- CDC42BPB (CDC42 binding protein kinase beta)
- CDC42BPG (CDC42 binding protein kinase gamma)
- CDIPT (CDP-diacylglycerol--inositol 3-phosphatidyltransferase)
- CDS1 (CDP-diacylglycerol synthase 1)
- CDS2 (CDP-diacylglycerol synthase 2)
- CEL (carboxyl ester lipase)
- CHN1 (chimerin 1)
- CHN2 (chimerin 2)
- CHPT1 (choline phosphotransferase 1)
- CIT (citron rho-interacting serine/threonine kinase)
- DAGLA (diacylglycerol lipase alpha)
- DAGLB (diacylglycerol lipase beta)
- DEF8 (differentially expressed in FDCP 8 homolog)
- DGAT1 (diacylglycerol O-acyltransferase 1)
- DGAT2 (diacylglycerol O-acyltransferase 2)
- DGAT2L6 (diacylglycerol O-acyltransferase 2 like 6)
- DGKA (diacylglycerol kinase alpha)
- DGKB (diacylglycerol kinase beta)
- DGKD (diacylglycerol kinase delta)
- DGKE (diacylglycerol kinase epsilon)
- DGKG (diacylglycerol kinase gamma)
- DGKH (diacylglycerol kinase eta)
- DGKI (diacylglycerol kinase iota)
- DGKK (diacylglycerol kinase kappa)
- DGKQ (diacylglycerol kinase theta)
- DGKZ (diacylglycerol kinase zeta)
- GAL3ST1 (galactose-3-O-sulfotransferase 1)
- GMIP (GEM interacting protein)
- KSR1 (kinase suppressor of ras 1)
- KSR2 (kinase suppressor of ras 2)
- LIPC (lipase C, hepatic type)
- LIPE (lipase E, hormone sensitive type)
- LIPF (lipase F, gastric type)
- LIPG (lipase G, endothelial type)
- LPL (lipoprotein lipase)
- MOGAT1 (monoacylglycerol O-acyltransferase 1)
- MOGAT2 (monoacylglycerol O-acyltransferase 2)
- MOGAT3 (monoacylglycerol O-acyltransferase 3)
- MYO9A (myosin IXA)
- MYO9B (myosin IXB)
- PCYT1A (phosphate cytidylyltransferase 1A, choline)
- PDZD8 (PDZ domain containing 8)
- PGS1 (phosphatidylglycerophosphate synthase 1)
- PITPNM1 (phosphatidylinositol transfer protein membrane associated 1)
- PLCB1 (phospholipase C beta 1)
- PLCB2 (phospholipase C beta 2)
- PLCB3 (phospholipase C beta 3)
- PLCB4 (phospholipase C beta 4)
- PLCD1 (phospholipase C delta 1)
- PLCD3 (phospholipase C delta 3)
- PLCD4 (phospholipase C delta 4)
- PLCE1 (phospholipase C epsilon 1)
- PLCG1 (phospholipase C gamma 1)
- PLCG2 (phospholipase C gamma 2)
- PLCH1 (phospholipase C eta 1)
- PLCH2 (phospholipase C eta 2)
- PLCZ1 (phospholipase C zeta 1)
- PLEKHM1 (pleckstrin homology and RUN domain containing M1)
- PLEKHM1P1 (pleckstrin homology and RUN domain containing M1 pseudogene 1)
- PLEKHM3 (pleckstrin homology domain containing M3)
- PLPP1 (phospholipid phosphatase 1)
- PLPP2 (phospholipid phosphatase 2)
- PLPP3 (phospholipid phosphatase 3)
- PNLIP (pancreatic lipase)
- PNLIPRP1 (pancreatic lipase related protein 1)
- PNLIPRP2 (pancreatic lipase related protein 2 (gene/pseudogene))
- PNLIPRP3 (pancreatic lipase related protein 3)
- PNPLA2 (patatin like domain 2, triacylglycerol lipase)
- PNPLA3 (patatin like domain 3, 1-acylglycerol-3-phosphate O-acyltransferase)
- PNPLA4 (patatin like domain 4, phospholipase and triacylglycerol lipase)
- PRKCA (protein kinase C alpha)
- PRKCB (protein kinase C beta)
- PRKCD (protein kinase C delta)
- PRKCE (protein kinase C epsilon)
- PRKCG (protein kinase C gamma)
- PRKCH (protein kinase C eta)
- PRKCI (protein kinase C iota)
- PRKCQ (protein kinase C theta)
- PRKCZ (protein kinase C zeta)
- PRKD1 (protein kinase D1)
- PRKD2 (protein kinase D2)
- PRKD3 (protein kinase D3)
- RACGAP1 (Rac GTPase activating protein 1)
- RAF1 (Raf-1 proto-oncogene, serine/threonine kinase)
- RAPGEF2 (Rap guanine nucleotide exchange factor 2)
- RASGRP1 (RAS guanyl releasing protein 1)
- RASGRP2 (RAS guanyl releasing protein 2)
- RASGRP3 (RAS guanyl releasing protein 3)
- RASGRP4 (RAS guanyl releasing protein 4)
- RASSF1 (Ras association domain family member 1)
- RASSF5 (Ras association domain family member 5)
- ROCK1 (Rho associated coiled-coil containing protein kinase 1)
- ROCK2 (Rho associated coiled-coil containing protein kinase 2)
- SGMS1 (sphingomyelin synthase 1)
- SGMS2 (sphingomyelin synthase 2)
- SNTG1 (syntrophin gamma 1)
- STAC (SH3 and cysteine rich domain)
- STAC2 (SH3 and cysteine rich domain 2)
- STAC3 (SH3 and cysteine rich domain 3)
- TNS2 (tensin 2)
- TRPC3 (transient receptor potential cation channel subfamily C member 3)
- TRPC6 (transient receptor potential cation channel subfamily C member 6)
- TRPC7 (transient receptor potential cation channel subfamily C member 7)
- UNC13A (unc-13 homolog A)
- UNC13B (unc-13 homolog B)
- UNC13C (unc-13 homolog C)
- VAV1 (vav guanine nucleotide exchange factor 1)
- VAV2 (vav guanine nucleotide exchange factor 2)
- VAV3 (vav guanine nucleotide exchange factor 3)

Link: http://www.hmdb.ca/metabolites/HMDB07641
